# mechanosensory behavior

Organism: Rattus norvegicus
Source: Gene Ontology annotations
Aspect: biological process
Evidence codes: ISO sequence orthology

Behavior that is dependent upon the sensation of a mechanical stimulus.

Genes annotated directly (3):
- Etv1 (ETS variant transcription factor 1): acts upstream of or within, ISO
- Gfi1 (growth factor independent 1 transcriptional repressor): acts upstream of or within, ISO
- Strbp (spermatid perinuclear RNA binding protein): acts upstream of or within, ISO

Further genes annotated to more specific terms (19):
Grin2b, LOC100360522, Kiaa0319, Slc1a3, Abl2, Grin2a, Foxp2, Nrxn1, Rplp1, Tifab, Slitrk6, Shank3, Nrxn2, Drd2, Cntnap2, Gabra3, Stra6, Neurog1, Htt

Identifier: GO:0007638
Synonyms: behavioral response to mechanical stimulus; behavioural response to mechanical stimulus; mechanosensory behaviour
Parent terms: is a behavior; part of response to mechanical stimulus
Child terms with annotated genes: auditory behavior (19)
